GO term: tRNA (cytidine(32)-2'-O-ribose)-methyltransferase activity
Species: Schizosaccharomyces pombe
Database: Gene Ontology annotations
Description: Catalysis of the reaction: cytidine(32) in tRNA + S-adenosyl-L-methionine = 2'-O-methylcytidine(32) in tRNA + S-adenosyl-L-homocysteine + H+.
Identifier: GO:0106339
Synonyms: tRNA (cytidine 32-2'-O)-methyltransferase activity; tRNA (cytidine(32)-2'-O)-methyltransferase activity
Parent terms: is a tRNA (cytidine) methyltransferase activity
Aspect: molecular function
Evidence codes: IMP mutant phenotype

Genes annotated directly (1):
- trm7 (tRNA 2'-O-ribose methyltransferase): enables, IMP (has input SPOM_SPATRNAPHE.01) PMID:25404562
